microRNA set: NONHSAG037369
Species: Homo sapiens
Database: miEAA, NPInter mature

microRNAs (25):
hsa-miR-892c-3p, hsa-miR-143-3p, hsa-miR-374c-5p, hsa-miR-28-3p, hsa-miR-6504-3p, hsa-miR-532-3p, hsa-miR-149-3p, hsa-miR-3064-3p, hsa-miR-211-3p, hsa-miR-655-3p, hsa-miR-708-3p, hsa-miR-615-3p, hsa-miR-670-5p, hsa-miR-296-3p, hsa-miR-21-3p, hsa-miR-129-5p, hsa-miR-500b-5p, hsa-miR-204-3p, hsa-miR-129-2-3p, hsa-miR-202-3p, hsa-miR-744-3p, hsa-miR-1251-5p, hsa-miR-362-5p, hsa-miR-3139, hsa-miR-590-3p
